Transcription factor: ZNF860 (zinc finger protein 860)
Species: Homo sapiens
Database: ChEA3 tissue library, all tissues
Content: genes co-expressed with the factor in samples of this tissue

Co-expressed genes (300):
CCNJP2, AC084219.2, CDCA4P4, RP11-15J10.9, YWHAZ, NPFFR2, POLR1F, RP11-361M10.3, EIF4E1B, RPL15P18, MT1XP1, GSDMD, TMEM150C, ACOXL, RP11-1166P10.6, AC108039.3, CCDC126, UNK, BTBD10P2, SHOC2, RP5-882O7.1, TXLNA, PRELID3B, DNAJB14, RPL23AP19,
SLC18A2, CHCHD2P2, CEP85L, TBP, CA5B, MTND2P8, RP11-458F8.1, FCRL2, ZNF253, RAD17, FXYD2, MORF4L1, HSPA8, DPRXP4, NANOG, CLOCK, USP51, STYX, EOGT, ERCC6L, RP3-370M22.8, UNC13A, PDSS2, ITGB2, TTC39A,
SF3B2, RAMP1, MCTP2, VIPAS39, SLC23A3, RPS2P55, IGKJ3, STYK1, RNASEL, SNX20, IGKV1-39, IGHV3-30, INS, BZW1, VSIG8, NPM1, HDAC9, DGKK, TMEM33, RP11-529H20.3, MAGI3, GLMN, RP11-700P18.1, SETP9, ZNF681,
SET, CSNK1A1, LSM12, PARM1, L1TD1, GPR18, YWHAZP3, BMS1, MTND5P2, STK26, BRIX1, PAK1IP1, GLRA1, SLC7A8, PALS1, PRKAA1, WDR35, BLOC1S3, PRDX3, KCNAB3, ZKSCAN3, SKIL, MRS2, FCRL1, RP11-674E16.1,
ABHD17AP3, NUP88, CSE1L, ZNF230, RP11-115D7.3, RPL7AP14, WDR43, RPL23AP34, EXPH5, COPS2, C11orf58, AGGF1, HSPD1, PAFAH1B2, ST13P12, TMEM126B, ABCC8, HMGB1P1, MRPL42, MIER1, AC007562.1, PTGES3L-AARSD1, RP11-569G9.7, AC092881.1, OSBPL10,
UBE2L4, DCUN1D4, TRNT1, AC006011.4, SLFN12, UBE2G2, CAPZA1, TRIM32, ZMPSTE24, TPM3P8, RP11-345J4.5, CPEB4, SH3YL1, HNRNPA3P5, MTCO2P27, TRMO, TFAM, DCAF13, NUDT12, WRN, AC097713.5, XRCC6P5, AC022210.2, CASP2, ELL3,
TYW5, FYTTD1, KLHL42, PPP1R36, NUDCD1, RALGPS2, CHP1, UBE2HP1, FAM174B, KCTD14, RP11-318C24.1, PPP2R1B, ATF1, AK4, CYCSP45, BAG5, AEBP2, GRIK2, TMEM267, GOLT1B, ATP6V1A, CCDC186, BTBD10, BRI3BP, RP11-460E7.8,
NOP58, TMEM61, TBPL1, NIBAN3, AC007283.4, TLK1, NEIL2, RP11-346C16.1, NANOGP8, HSP90AB1, CDC42BPA, RNASEH1P1, MTND2P32, AP3B1, HNRNPA2B1, MRPS27, TOM1L1, MSH2, CRIPTO, HADH, RP11-385J1.3, UCHL3, ZNF121, RP5-862P8.2, OBSCN-AS1,
ANAPC4, SSR1, ERVMER34-1, C6orf62, MTND1P19, CFAP61, RP11-240B13.2, PHF10, RP11-665C16.9, NECTIN3, DCUN1D1, ORC3, TIMM21, PPP6R3, MMADHC, SRP9, EIF2S1, ECT2, PRRT3, SRSF3, RAB6D, LAMTOR3, RP11-426L16.10, ZNF92, MIA2,
POLR3G, SLC38A1, FBXO3, ZNF93, FAM171B, SLC25A32, ZFP42, ENPP5, IGHV3-33, CDC42EP3, RP11-346D6.4, NPHP3, ZNF805, ARV1, HMGB1, GABRB3, PPAT, OCLN, GULP1, PMPCB, COPS4, TASOR2, PUM3, NUP107, RAC1P5,
PCDH17, BRD9, RIMS2, CRIPTO3, MAFA, NUP54, LDHB, MAPK6, RP11-506B6.7, EXOSC3, TMX4, RGPD6, TMEM209, CCDC121, GS1-184P14.2, MRPL50, CCNG1, NPHP3-ACAD11, AC009362.2, ZNF451, CPSF3, NAA15, RNASEH1, AC104304.4, COMMD8,
SMIM11, RP11-356O24.1, VSIG10, CSAG4, HSPA9P1, ZNF215, CTD-2331H12.8, KLF8, SINHCAF, QTRT2, AP000350.10, CARNMT1, RP11-234B24.6, CIROZ, TBL1XR1, PRSS16, SRP19, PSMB5, THAP5, FERRY3, PTPRN, TRIML2, ELP6, IER3IP1, RP11-500M8.7
